microRNA set: axon extension involved in regeneration
Species: Mus musculus
Database: miEAA, miRPathDB GO Biological process mature

microRNAs (1):
- mmu-miR-1949
